# AACAAAU

Organism: Sus scrofa
Source: miEAA, miRBase Seed family mature

microRNAs (1):
ssc-miR-7-3p
